# Supt16h (SPT16, facilitates chromatin remodeling subunit)

Organism: Mus musculus
Source: TFLink, small- and large-scale evidence

Targets (1361):
2700049A03Rik, 2810408A11Rik, 4930447C04Rik, 4930519P11Rik, 4930522L14Rik, 4933428G20Rik, 9030612E09Rik, A130057D12Rik, Aatf, Abca7, Abcc1, Abhd3, Abhd4, Abitram, Ablim2, Abtb3, Acaa2, Acaca, Acads, Acadsb, Acbd4, Acox1, Actn4, Actr2, Actr3,
Acvr1, Acvr1c, Acvr2a, Adam22, Adam30, Adam9, Adamts20, Adamts5, Adamts9, Adamtsl4, Adap2, Adarb1, Adgrl3, Adprs, Adrb1, Aebp2, Aff4, Agbl2, Agpat3, Agps, Agtpbp1, Ahcyl2, Ahdc1, Aida, Aip,
Ajap1, Ak3, Ak5, Ak6, Akap1, Akap10, Akap7, Akt1s1, Alas1, Alg10, Alg9, Amer3, Amotl1, Ankib1, Ankra2, Ankrd16, Ankrd24, Ankrd27, Ankrd33b, Ankrd9, Ano10, Anp32a, Anxa2, Ap1ar, Ap3b1,
Apbb3, Apc, Apcdd1, Appbp2, Appl2, Arf2, Arfrp1, Arhgdia, Arhgef17, Arhgef2, Arhgef7, Arid2, Ark2c, Armc8, Armcx3, Arpp19, Arrb1, Arvcf, Asb8, Ascl4, Asic3, Asns, Asxl3, Atad3a, Atf5,
Atf7, Atg4b, Atg7, Atn1, Atp2a2, Atp6v0b, Atpaf2, Atraid, Atrn, Atxn1l, Atxn7l3, B3galnt1, B3galt1, B3gnt5, B4galt7, Bach2, Bbc3, Bcam, Bcar3, Bcl2, Bcl2l1, Bcl6, Bcr, Bcs1l, Bend4,
Bend5, Bend7, Bicdl1, Bmp1, Bmp2k, Bod1, Bola1, Brd9, Brk1, Brox, Btbd1, Btbd8, Btbd9, C1galt1, C2, Ca7, Cacnb1, Cacng7, Cadm4, Calb2, Camsap1, Capn2, Card19, Carhsp1, Carmil3,
Casd1, Casp2, Casp8ap2, Casp9, Catsper2, Cbl, Cbln1, Ccdc102a, Ccdc112, Ccdc122, Ccdc146, Ccdc148, Ccdc63, Ccdc66, Ccdc73, Ccdc85b, Ccdc9, Ccdc92, Ccl25, Ccna2, Ccnl1, Cd47, Cdc16, Cdc25a, Cdc27,
Cdc34, Cdc37l1, Cdc42ep3, Cdh11, Cdk11b, Cdk14, Cdk9, Cdkn1a, Cdv3, Cebpd, Celf1, Celf6, Celsr2, Cenpv, Cep120, Cep57l1, Cep76, Cfap251, Cfap298, Cfl2, Cgnl1, Chd6, Chd7, Chek1, Chmp6,
Chmp7, Chn2, Chrac1, Chrna4, Chrna7, Chst11, Chst5, Ciapin1, Cibar1, Cilk1, Cirbp, Cit, Ckap2, Cks1b, Clcc1, Clec16a, Clk1, Cluh, Cmtr1, Cnep1r1, Cnnm2, Cnot11, Cnr1, Cnst, Cntn4,
Cntnap2, Col2a1, Commd3, Commd7, Copb1, Cops7b, Cops8, Coq9, Coro1c, Coro2a, Cox11, Cox18, Cpe, Cpeb3, Cptp, Cramp1, Crim1, Cript, Crlf2, Crlf3, Crls1, Crybg1, Csgalnact2, Csnk1g2, Ctbp1,
Ctbs, Ctnnb1, Cxxc4, Cyb561, Cyb561d1, Cycs, Cyth2, D3Ertd751e, Dapk2, Dbil5, Dbn1, Dbndd1, Dbp, Dcp2, Dcph1, Dcun1d4, Ddhd2, Ddit4l, Ddx20, Ddx24, Ddx43, Ddx50, Ddx51, Ddx54, Ddx59,
Dedd, Dennd1a, Dennd3, Derl1, Derl3, Dgcr8, Dhfr, Dhps, Dhrs13, Dhx35, Dido1, Dio3, Dipk1a, Dixdc1, Dlec1, Dlgap1, Dlgap2, Dll1, Dmrta1, Dmxl1, Dnaja1, Dnajb3, Dnajc3, Dnajc5, Dnajc8,
Dnase2a, Dnmt3a, Dnttip2, Doc2a, Dock11, Dock3, Dock6, Dock7, Donson, Dop1a, Dpy19l1, Drgx, Drosha, Dsel, Dsg2, Dusp12, Dusp2, Dusp3, Dusp4, Dux, Dvl2, Dym, Dyrk1a, E2f1, Eaf2,
Ears2, Ecpas, Edf1, Edn3, Eef1d, Eefsec, Efcab14, Efna3, Efs, Egr3, Ehd2, Ehmt1, Ehmt2, Eif1, Eif3c, Eif3f, Eif3j1, Eif4a1, Eif4e2, Elf2, Elk4, Elmod1, Elp1, Emc1, Emilin1,
Eml3, En1, Enpp5, Entpd1, Entpd7, Entr1, Eny2, Eomes, Epha8, Ephb6, Epn1, Erbb3, Erc1, Etnk1, Ets1, Ets2, Exd2, Exoc2, Faah, Faap100, Faf2, Fam110b, Fam13c, Fam167a, Fam171a2,
Fam199x, Fam20a, Fam220a, Fam53c, Fam78b, Fam89a, Fance, Farp1, Fbh1, Fbn2, Fbxl3, Fbxo22, Fbxw9, Fchsd2, Fev, Fgf2, Fgfr1op2, Fgfr3, Fhdc1, Fhip1b, Fibcd1, Fign, Fiz1, Fkbp1a, Fmnl1,
Fndc4, Foxa2, Foxd2, Foxi3, Foxk2, Foxp1, Fscn1, Fst, Furin, Fyttd1, Fzd4, Gabarapl2, Gabbr1, Gabrb3, Gak, Gal3st1, Galnt4, Galr2, Gata4, Gatad2b, Gbe1, Gcc2, Gchfr, Gdf7, Get1,
Get4, Gfer, Gfra1, Ggn, Ghitm, Gid4, Git2, Glg1, Glis1, Glrx2, Glrx5, Glt28d2, Glud1, Glul, Gm10549, Gm10717, Gm10719, Gm10722, Gm10961, Gm11116, Gm13283, Gm20721, Gm21992, Gm28043, Gm28047,
Gm3625, Gm37240, Gm5447, Gm8108, Gm9776, Gmnn, Gnai2, Gnas, Gng10, Gnpda1, Golga2, Gopc, Gpc4, Gpr12, Gpr3, Gps1, Grcc10, Gria2, Grid2, Grin2b, Grip1, Grk3, Gse1, Gstcd, Gtf2i,
H2ac11, H2ac13, H2ac22, H2ac23, H2ac4, H2ac6, H2ac7, H2ac8, H2bc21, H2bc22, H3-3a, H3c2, Hacd2, Hapln4, Hccs, Hcn2, Hcn4, Hdac4, Hdhd5, Hdlbp, Heg1, Herc1, Herpud1, Hgh1, Hhex,
Hinfp, Hip1r, Hist1h2ap, Hivep1, Hivep2, Hlf, Hmga1, Hmgcr, Hmgxb3, Hnrnpdl, Hnrnpf, Homer3, Hook1, Hoxb3, Hpcal1, Hps4, Hrh3, Hs6st3, Hsd17b8, Hsp90aa1, Hspa1a, Hspa1l, Hspa4l, Hspbap1, Hsph1,
Iba57, Ica1, Ica1l, Icmt, Ift140, Igf2bp2, Igf2bp3, Igfbp4, Igsf3, Ikzf4, Ikzf5, Il4i1, Impa1, Inca1, Inhca, Inpp4b, Inpp5a, Insr, Ints10, Ints11, Ints12, Ints13, Ip6k1, Ipo4, Iqank1,
Iqcb1, Irf2bp2, Irf5, Irs2, Isoc1, Itga4, Itgav, Itpk1, Itprip, Itsn2, Jade2, Jakmip1, Jakmip3, Jkamp, Jph1, Jph3, Kalrn, Kank1, Kansl1, Kansl3, Kbtbd7, Kcnd3, Kcng2, Kcnip1, Kcnip2,
Kcnip3, Kcnk12, Kcnk3, Kcnt1, Kctd1, Kctd18, Kdf1, Kdm2b, Khdrbs1, Khdrbs3, Kiaa0100, Kif1b, Kif1c, Kif23, Kif3a, Kif3b, Kif7, Kit, Klc1, Klf11, Klf7, Klhl10, Klhl15, Klhl35, Kmt2b,
Kndc1, Kpna4, Kras, Krit1, L3hypdh, Lacc1, Lad1, Large1, Lemd1, Leo1, Letmd1, Lgi3, Lhb, Lhfpl3, Lhx4, Limk2, Lingo1, Lix1l, Lmo4, Lpin2, Lrp11, Lrrc14, Lrrc75a, Lrrc8d, Lrrfip1,
Lrrfip2, Lrrk2, Lsm11, Ltk, Luc7l3, Lyrm9, Macrod1, Mafk, Mall, Maneal, Map2k7, Map3k5, Map4k4, Map6, Map6d1, Mapk1, Mapk14, Mapk6, Mapk8, Mapkap1, Mapt, Mark2, Marveld1, Marveld2, Matn4,
Mb21d2, Mboat1, Mcfd2, Mcoln1, Mcrip1, Mcur1, Mdfic, Mdm2, Me3, Meaf6, Med25, Med26, Megf10, Megf9, Meioc, Memo1, Metap2, Mettl21a, Mex3d, Mfap3l, Mfsd12, Mfsd2a, Mgat1, Mgat2, Mgat3,
Mgll, Mia3, Mical3, Mid1, Midn, Mier2, Miga2, Mindy2, Mki67, Mmaa, Mmadhc, Mmgt2, Mms22l, Mnd1, Mob1a, Morf4l2, Mpg, Mpv17l, Mpzl1, Mrgbp, Mrnip, Mroh5, Mrpl33, Mrpl44, Mrps18a,
Mrrf, Mrto4, Msh3, Msh4, Msi2, Mtcl2, Mtmr1, Mtmr10, Mtmr6, Mtx1, Mxd1, Mxd4, Mxra7, Mybl2, Myd88, Myl12a, Myl4, Myo1c, Myo5a, Myo5b, Mysm1, N4bp2l1, Naa10, Naa15, Naa35,
Nacc2, Nalf1, Nalf2, Nbea, Ndrg3, Ndrg4, Ndufa9, Ndufs7, Nedd4l, Nefl, Neil3, Nek2, Nek6, Nek9, Nell2, Neurl4, Nexn, Nf1, Nfatc2, Nfix, Nicol1, Ninj1, Ninl, Nipal3, Nipbl,
Nkx2-2, Nlgn2, Nmrk1, Nnt, Noc4l, Noxo1, Npas1, Npffr1, Npr2, Nptxr, Nr2f2, Nr2f6, Nr3c2, Nr5a2, Nrep, Nrxn2, Nsun5, Nsun7, Nt5c2, Nt5c3b, Ntm, Ntng2, Nubp1, Nubpl, Nudcd1,
Nudt17, Nudt19, Nufip2, Nup54, Nup93, Nxpe3, Oaz1, Odf2l, Onecut2, Opa3, Oser1, Osgin2, Ostf1, Otub2, Otud1, Otud4, Otulin, Oxa1l, Oxr1, P4ha3, Pacrg, Pacsin1, Pagr1a, Paip2, Pank2,
Papola, Pard3, Pard6b, Parp3, Parvb, Pbx1, Pbx2, Pbx3, Pcdh1, Pcgf5, Pcmt1, Pcsk4, Pdcd6ip, Pde10a, Pde4d, Pdgfa, Pdia3, Pdp1, Pdxdc1, Penk, Per3, Pex10, Pex13, Pex5l, Pfkfb3,
Pgap4, Pgk1, Pgls, Phactr2, Phc2, Phf1, Phf3, Phip, Phldb2, Phyh, Phyhipl, Pi4kb, Pid1, Piezo2, Pip4p1, Pip4p2, Pitpna, Pitpnb, Pitpnm3, Pitx3, Pkdcc, Pkdrej, Pkib, Pkig, Pkn2,
Pkp4, Plagl1, Plcb2, Plcd1, Plcd3, Plcxd2, Plek2, Plekha7, Plekho2, Plxdc1, Plxnd1, Pmaip1, Pmepa1, Pmpca, Pms2, Poc1b, Pole4, Polg2, Pom121l2, Pomgnt1, Pon2, Pou4f3, Pou6f1, Ppard, Ppig,
Ppm1e, Ppp1r12c, Ppp1r13b, Ppp1r21, Ppp4c, Prdm15, Prdm6, Prep, Prkag2, Prkn, Prmt3, Prpf40b, Prr11, Prr16, Prr7, Prrc2a, Prrt2, Prrx2, Psen1, Psip1, Psmg1, Psmg2, Pstpip2, Ptpdc1, Ptpn13,
Ptprb, Ptprd, Ptprn, Puf60, Pum2, Pus10, Pusl1, Pxdc1, Pxylp1, Pygo1, Pyurf, Qki, Qser1, Rab11a, Rab11fip2, Rab30, Rab9, Rabgap1, Rad17, Rad54b, Ralgapa2, Ralgapb, Ramac, Ramp2, Ranbp17,
Rap1b, Rap2a, Rars1, Rasef, Rasl10b, Rassf2, Rbbp7, Rbfa, Rbm14, Rbm18, Rbm25, Rbm26, Rbm33, Rcc1, Rce1, Rcor1, Rdh10, Rdm1, Reep6, Rerg, Rffl, Rfng, Rfx4, Rgl2, Rgs2,
Rgs22, Rgs3, Rgs9, Rhoa, Rhou, Rimkla, Rimklb, Rims2, Riox2, Ripk4, Ripply2, Rita1, Rmnd1, Rnf103, Rnf130, Rnf145, Rnf20, Rnf217, Rnf8, Rnpepl1, Rom1, Rpf1, Rpl24, Rpl34, Rpl36a,
Rprd2, Rps11, Rps5, Rragc, Rrp9, Rsbn1, Rspo3, Rsrc1, Rtf1, Rubcn, Rufy2, Rwdd1, Rybp, Sall2, Sall3, Sall4, Samd1, Samd4, Samd8, Sap30, Sap30l, Sar1a, Sbf2, Scaf4, Scaf8,
Scap, Sccpdh, Sclt1, Scmh1, Scrib, Sct, Sdc1, Sdc3, Sdcbp, Sdhaf2, Sec61a2, Sema3d, Sema3f, Sema6d, Senp6, Septin11, Septin2, Septin4, Sergef, Serinc2, Serp2, Sertad1, Sesn1, Sestd1, Setd5,
Sfi1, Sfmbt1, Sgms2, Sh2b3, Sh3bgrl2, Sh3gl3, Sh3rf3, Shank2, Shank3, Shc1, Shc2, Shisa7, Shld2, Shox2, Sike1, Sinhcaf, Sipa1l1, Sirt1, Six2, Ski, Slc15a4, Slc16a12, Slc19a2, Slc1a2, Slc25a16,
Slc25a19, Slc25a4, Slc2a3, Slc30a2, Slc30a4, Slc30a9, Slc35a1, Slc35f5, Slc36a4, Slc38a10, Slc38a8, Slc41a2, Slc43a1, Slc45a4, Slc49a4, Slc4a8, Slc5a6, Slc6a17, Slc6a8, Slc7a1, Slc9a2, Slco3a1, Smarca4, Smarcc2, Smarcd3,
Smim10l1, Smim14, Smox, Sms, Snapc4, Sncaip, Snd1, Snph, Snrk, Snrnp48, Snrpa1, Snx7, Soat1, Sobp, Socs1, Sorcs1, Sos2, Sox5, Sox6, Sox7, Sox8, Sp4, Spast, Spata13, Spata6,
Spdye4b, Specc1l, Speg, Spg11, Spin1, Spmip7, Sppl3, Spred1, Spred3, Spry2, Sptb, Sptbn4, Sptssa, Sra1, Src, Srcin1, Srebf1, Srfbp1, Srrd, Srrm2, Srsf11, Ssb, Ssbp4, Ssrp1, Ssx2ip,
Stambpl1, Stard10, Stard3nl, Stau2, Stc2, Stk11, Stkld1, Stpg1, Stxbp4, Stxbp5, Styx, Suds3, Sufu, Supt4a, Suv39h2, Svop, Swi5, Syk, Sync, Syndig1l, Sypl1, Sys1, Syt6, Tab2, Taf10,
Taf9, Tango2, Tardbp, Tars3, Tbc1d10a, Tbc1d20, Tbk1, Tbkbp1, Tbl1x, Tbx3, Tcea2, Tceanc, Tcf7l2, Tcp11l1, Tcta, Tctn3, Tdrd3, Tead3, Teddm2, Telo2, Ten1, Tent2, Tent4a, Tesc, Tfap2c,
Tfb2m, Tfeb, Tfrc, Tgfbrap1, Thap4, Thbs1, Thbs3, Thoc3, Thoc7, Thop1, Thrb, Thsd1, Tlcd3a, Tle2, Tle3, Tle4, Tlk1, Tlk2, Tm2d1, Tm2d2, Tm7sf3, Tmc7, Tmed7, Tmem123, Tmem130,
Tmem132b, Tmem135, Tmem151a, Tmem167b, Tmem175, Tmem183a, Tmem185b, Tmem221, Tmem222, Tmem38b, Tmem39b, Tmem41a, Tmem44, Tmem60, Tmem62, Tmem63a, Tmtc1, Tnfaip3, Tnfaip8, Tnfsf12, Tnfsfm13, Tom1l1, Tomm70a, Topaz1, Topbp1,
Tor1b, Tor3a, Tpd52, Tpst2, Trabd2b, Trappc10, Trappc14, Trib3, Trim41, Trim8, Trip13, Trnt1, Trp53i11, Trp53rkb, Trp73, Trpc4ap, Trpm1, Trpm3, Trpm7, Tsen15, Tsg101, Tshz2, Tsnax, Tspan13, Tspan17,
Tspan5, Ttc9, Ttpal, Tubgcp5, Tulp4, Tusc2, Tut7, Uaca, Uap1l1, Uba6, Ube2e1, Ube2e3, Ube2k, Ube2ql1, Ube2v1, Ube3a, Ubfd1, Ubl4a, Ubqln2, Ubr4, Uck1, Ufl1, Upp2, Usf2, Usp13,
Usp30, Usp34, Usp37, Usp47, Usp49, Usp6nl, Usp9x, Utp14b, Utp15, Vamp1, Vamp5, Vangl1, Vdac2, Vegfb, Vegfc, Vgll3, Vldlr, Vopp1, Vps4b, Vsir, Vti1b, Wasf2, Washc4, Wdfy1, Wdr1,
Wdr53, Wdr75, Wdr83, Wdr83os, Wdr89, Wdsub1, Wipf1, Wnt4, Wnt9b, Wwc2, Xpot, Xrcc3, Yif1b, Ypel3, Zbtb26, Zbtb34, Zbtb37, Zbtb38, Zbtb4, Zbtb6, Zbtb7a, Zdhhc23, Zdhhc5, Zeb2, Zfp142,
Zfp207, Zfp213, Zfp236, Zfp282, Zfp3, Zfp341, Zfp362, Zfp365, Zfp367, Zfp385b, Zfp422, Zfp513, Zfp523, Zfp524, Zfp592, Zfp639, Zfp664, Zfp672, Zfp777, Zfp865, Zfp868, Zfp91, Zfp994, Zfp998, Zfx,
Zgpat, Zhx3, Zmiz1, Zmiz2, Zmym5, Zranb2, Zranb3, Zrsr2, Zswim6, Zyx, Zzz3
